Organism: Homo sapiens
Source: Enrichr library Rummagene transcription factors
Set type: gene sets mined from supplementary tables of open-access papers
Resource: https://rummagene.com/

Genes (27):
FXYD2 PLA2R1 IL15RA NPY5R USP34 SMTN POU6F2 TNFSF4 SLC30A4 NKX2-8 MGAT4C DDO SLC35A2 IBSP NOVA1 LY6G6D RAC2 GALNT10 ATP12A DEGS1 NFATC3 ENTPD2 RS1 CAMKK2 POFUT2
EDIL3 PTGES

Gene list: PMC3470785-NIHMS377161-supplement-14.pdf-97-HMX1 HMX1
Study: PMC3470785
